GO term: cytidine transport
Species: Mus musculus
Database: Gene Ontology annotations
Description: The directed movement of cytidine, cytosine riboside, into, out of or within a cell, or between cells, by means of some agent such as a transporter or pore.
Identifier: GO:0015861
Parent terms: is a pyrimidine nucleoside transport
Aspect: biological process
Evidence codes: IBA biological aspect of ancestor; IEA electronic annotation; ISO sequence orthology; ISS sequence or structural similarity

Genes annotated directly (4):
- Slc29a2 (solute carrier family 29 (nucleoside transporters), member 2): involved in, ISS; IEA; ISO
- Slc28a1 (solute carrier family 28 (sodium-coupled nucleoside transporter), member 1): involved in, IBA; IEA; ISO
- Slc29a1 (solute carrier family 29 (nucleoside transporters), member 1): involved in, ISS; IEA; ISO
- Slc29a3 (solute carrier family 29 (nucleoside transporters), member 3): involved in, ISS; IEA; ISO
